Organism: Homo sapiens
Source: Harmonizome dataset COMPARTMENTS Text-mining Protein Localization Evidence Scores
Set type: cellular component
Association: protein-cellular component associations from automated text-mining of biomedical literature
Measurement: association by text-mining

Genes (42):
CATSPER1, CATSPER2, CATSPER4, CATSPER3, KCNU1, SLC9C1, CATSPERB, CATSPERG, CACNA2D3, CACNA2D2, CACNA1S, TRPM5, CACNA1A, TRPM6, CACNA1G, PKD2, TRPM3, SOX5, TRPM4, PKD1, TRPV6, TRPV5, CLCA4, CLCA2, TRPM7,
DERL1, WARS1, CLCA1, DPYSL2, SOX9, HDAC5, KCNA1, KMT2A, MEF2C, ENGASE, HVCN1, FKBP1A, FCGR1A, KCNMA1, MMP7, SRY, CSN1S1

Gene list: calcium channel complex
An ion channel complex through which calcium ions pass. (Gene Ontology, GO_0034704)
